Gene list: Fanconi Bickel syndrome
Species: Homo sapiens
Database: Enrichr library Rare Diseases GeneRIF Gene Lists
Set type: genes associated with a disease
Resource: https://www.ncbi.nlm.nih.gov/gene/about-generif

Genes (107):
AVPR2, ALDH2, CA3, IGK, CLCN5, GBA1, IGF2R, VHL, SQSTM1, KAT5, MIR196A2, RBBP8, EIF2AK2, CFTR, SLC34A1, APPL1, AMH, FANCG, PALB2, HLA-A, OCRL, GLI3, PARP1, GRB2, DKK1,
FANCL, NPM1, RMI2, RPA1, FANCB, CLU, CHEK1, TEX15, SLX4, RECQL, SLC4A4, FANCE, UBE2T, DDX11, BCS1L, ASPA, CTNS, TNF, SLC2A2, TRNT1, NBN, FANCI, EGR1, BRCA2, BRK1,
BACH1, HLA-DRB1, ZBTB32, BRCA1, NDUFAF6, ERCC1, SMAD4, ABCC2, HMOX1, RAD18, MYO5B, FAN1, RPA2, RAD17, ELP1, EHHADH, GLI2, RAD51, SCO2, RAD51C, CHEK2, RECQL4, ERCC5, USP1, MCOLN1,
ATM, SMPD1, STK11, SLC26A1, SERPINA1, ATR, ERG, HNF4A, AQP2, FGF23, ABCC4, POLH, BLM, FANCM, CASP4, ATP7B, CASP3, CDKN1A, RAD50, ERCC4, HNF1B, BRIP1, WRN, TFEB, HNF1A,
BOD1L1, HBG2, FANCD2, FANCC, TP53, RFWD3, FANCA
